Gene list: macrophage activation
Species: Homo sapiens
Database: Harmonizome dataset GO Biological Process Annotations
Description: A change in morphology and behavior of a macrophage resulting from exposure to a cytokine, chemokine, cellular ligand, or soluble factor. (Gene Ontology, GO_0042116)
Link: http://amigo.geneontology.org/amigo/term/GO:0042116
Set type: biological process
Association: gene-biological process associations from curated gene annotations
Measurement: association by literature curation

Genes (28):
AIF1 AZU1 CD93 CLU CRTC3 CSF2 CX3CR1 EDN2 FOXP1 IL13 IL4 JMJD6 JUN LBP PRKCE SBNO2 SLC11A1 SLC7A2 SNCA SYK TICAM1 TLR1 TLR2 TLR3 TLR4
TLR7 TLR8 TYROBP
